Organism: Homo sapiens
Source: Harmonizome dataset HMDB Metabolites of Enzymes
Set type: metabolite
Association: protein-metabolite associations by manual literature curation
Measurement: association by literature curation

Genes (34):
APOA1, APOA4, APOA5, APOB, APOC3, APOE, CD36, CEL, CES1, CETP, CPT1A, CPT1B, CPT2, DGAT1, DGAT2, LIPA, LIPC, LIPE, LIPF, LIPG, LPL, MGLL, MOGAT1, MOGAT2, MOGAT3,
MTTP, P4HB, PLB1, PNLIP, PNLIPRP1, PNLIPRP2, PNPLA3, PNPLA4, SLC27A1

Gene set: TG(20:4(8Z,11Z,14Z,17Z)/18:3(9Z,12Z,15Z)/22:6(4Z,7Z,10Z,13Z,16Z,19Z))
Link: http://www.hmdb.ca/metabolites/HMDB55654
